meiotic cell cycle process involved in oocyte maturation
Homo sapiens, Gene Ontology annotations

Any meiotic cell cycle process that is involved in oocyte maturation.

Identifier: GO:1903537
Parent terms: is a meiotic cell cycle process; part of oocyte maturation
Aspect: biological process
Evidence codes: IEA electronic annotation; ISS sequence or structural similarity

Genes annotated directly (1):
- LSM14B (LSM family member 14B): involved in, ISS; IEA

Genes annotated directly: involved in, IEA (4):
- NPR2 (natriuretic peptide receptor 2)
- EDN1 (endothelin 1)
- EDNRA (endothelin receptor type A)
- NPPC (natriuretic peptide C)
